Organism: Homo sapiens
Source: Gene Ontology annotations
Aspect: biological process
Evidence codes: IDA direct assay

Genes annotated directly (2):
- ATCAY (ATCAY kinesin light chain interacting caytaxin): involved in, IDA PMID:16899818
- GLS (glutaminase): involved in, IDA PMID:16899818

GO term: negative regulation of L-glutamine biosynthetic process
Any process that stops, prevents or reduces the frequency, rate or extent of L-glutamine biosynthesis.
Identifier: GO:0062133
Parent terms: is a negative regulation of small molecule metabolic process; is a regulation of L-glutamine biosynthetic process; is a negative regulation of amino acid biosynthetic process
Regulates: negatively regulates L-glutamine biosynthetic process
